# Tnik

Organism: Mus musculus
Source: miEAA, miRTarBase mature

microRNAs (2):
- mmu-miR-30e-5p
- mmu-miR-223-3p
